Increased Pulmonary Ventilation (MP:0005575)
Mus musculus, Enrichr library KOMP2 Mouse Phenotypes 2022

Set type: genes associated with a phenotype
Resource: https://www.mousephenotype.org/

Genes (9):
- Semg1 (semenogelin 1)
- Cdh26 (cadherin-like 26)
- Nadsyn1 (NAD synthetase 1)
- Il13 (interleukin 13)
- Lta (lymphotoxin A)
- Gpank1 (G patch domain and ankyrin repeats 1)
- Kcnj3 (potassium inwardly-rectifying channel, subfamily J, member 3)
- Slc13a3 (solute carrier family 13 (sodium-dependent dicarboxylate transporter), member 3)
- Trappc2 (trafficking protein particle complex 2)
